# pyrroloquinoline quinone binding

Organism: Escherichia coli K-12
Source: Gene Ontology annotations
Aspect: molecular function
Evidence codes: IDA direct assay

Binding to pyrroloquinoline quinone, PQQ, the coenzyme or the prosthetic group of certain alcohol dehydrogenases and glucose dehydrogenases.

Genes annotated directly (2):
- gcd (quinoprotein glucose dehydrogenase): enables, IDA PMID:9705344
- yliI (aldose sugar dehydrogenase YliI): enables, IDA PMID:16864586

Identifier: GO:0070968
Synonyms: PQQ binding
Parent terms: is a carboxylic acid binding; is a heterocyclic compound binding
